Organism: Mus musculus
Source: DIANA-TarBase v9 (part 1 of 2)

Targets supported by HITS-CLIP (264):
Acsl1, Actb, Adnp2, Aff4, Agfg2, Ago3, Ahcyl2, Aifm1, Akap1, Aldoa, Alkbh8, Ammecr1l, Ankrd17, Ap3d1, Aplp2, Apob, Arhgap30, Arhgap5, Arid1b, Arid5b, Atg2b, Atp2b1, Atp5f1b, Baz2a, BC005537,
Bhmt1b, Birc6, Brd4, Cadm1, Cast, Cav2, Ccar1, Ccdc88a, Cct2, Cct7, Cd302, Cdc27, Cdk6, Cdkn2aip, Celf2, Cep295, Cfl2, Chchd3, Clpx, Cluh, Cmah, Cmya5, Cnih1, Cnot11, Cnot6,
Cnot6l, Crebbp, Crlf3, Crp, Ctdnep1, Cth, Ctnnb1, Cux1, Cyfip1, Cyp1a2, Dag1, Ddx31, Ddx3x, Ddx3y, Dek, Dnajc13, Dock8, Dsp, Dync1h1, Ece1, Ehmt1, Eif2a, Eif3c, Eif4g1, Elavl1,
Elovl5, Epb41l5, Etnk1, Etv3, Extl3, Farsa, Fasn, Fbxl18, Fchsd2, Fech, Fermt2, Fgd4, Fgfr3, Fkbp5, Fndc3a, Foxp1, Gjb2, Gmip, Gtf2a1, Hectd1, Herc2, Hif1a, Hipk1, Hipk3, Hivep1,
Hmga2, Hsf2, Hsp90ab1, Huwe1, Hykk, Ids, Ikzf1, Il1rap, Ipo7, Itga4, Itgav, Josd1, Kank1, Kansl3, Kctd3, Kdm3b, Kdm5a, Kdm6a, Keg1, Kif1c, Klf6, Kmt2d, Knop1, Kpna3, Kpnb1,
Lamp1, Lamp2, Lats1, Lcat, Lin7c, Lman1, Lmf2, Lrp6, Map4k4, Mdn1, Mecp2, Mios, Mrpl40, Mrpl44, Mrps9, Mtx2, Myadm, Mycbp2, Myo1f, Myo5b, Myo9a, Naa15, Naa25, Nbeal2, Ncdn,
Ncoa3, Ncor1, Ndufs7, Nebl, Nf1, Nfatc3, Nfic, Nono, Npepps, Nrp2, Ociad1, Opa1, Papola, Patl1, Pcdh7, Pcf11, Pdgfd, Pgs1, Phf12, Pik3c2a, Pik3ca, Pip5k1c, Pkp4, Plpp3, Ppig,
Ppp1ca, Ppp2r5c, Prc1, Prlr, Prpf4b, Prr33, Prrc2c, Psmd4, Ptpn4, Ptprg, Rab14, Rab1a, Rab2a, Rapgef4, Rbms1, Retreg1, Rhpn2, Rlf, Rnf24, Rngtt, Rora, Rtn4ip1, Runx1t1, Sall1, Scyl1,
Sec14l4, Sec61a1, Selenoi, Serpinf2, Setd1b, Setd2, Setd5, Sh3bgr, Shroom2, Slc25a44, Slc44a1, Smarcc2, Smc3, Smchd1, Sntb2, Snx6, Spag9, Spred1, Srcap, Srpra, Srrm2, Stk38, Tardbp, Tbk1, Tek,
Tgif1, Tie1, Tinagl1, Tln1, Tlr8, Tm7sf2, Tm9sf3, Tmbim6, Tnrc6a, Tnrc6b, Tnrc6c, Trip11, Trip12, Uba1, Ubn2, Ugdh, Ugt1a5, Uhmk1, Uqcc1, Usp14, Usp40, Usp7, Virma, Vps13b, Vps13d,
Wac, Wdr26, Wnk1, Xiap, Yme1l1, Zbtb20, Zbtb44, Zcchc2, Zdhhc5, Zfp142, Zfp706, Zfr, Zmym2, Zzz3

Targets supported by HITS-CLIP, RNA-Seq (41):
- Dram2 (DNA-damage regulated autophagy modulator 2)
- Tst (thiosulfate sulfurtransferase, mitochondrial)
- Lgals3bp (lectin, galactoside-binding, soluble, 3 binding protein)
- Txnip (thioredoxin interacting protein)
- Slc25a45 (solute carrier family 25, member 45)
- Dhx40 (DEAH-box helicase 40)
- Etfdh (electron transferring flavoprotein, dehydrogenase)
- Ctdsp2 (CTD small phosphatase 2)
- Tmem205 (transmembrane protein 205)
- Sft2d2 (SFT2 domain containing 2)
- Erbb3 (erb-b2 receptor tyrosine kinase 3)
- Cish (cytokine inducible SH2-containing protein)
- Trim26 (tripartite motif-containing 26)
- Rhobtb2 (Rho-related BTB domain containing 2)
- Ube2l6 (ubiquitin-conjugating enzyme E2L 6)
- Extl1 (exostosin-like glycosyltransferase 1)
- Unc93b1 (unc-93 homolog B1, TLR signaling regulator)
- Isg15 (ISG15 ubiquitin-like modifier)
- Clybl (citrate lyase beta like)
- Stat2 (signal transducer and activator of transcription 2)
- Fos (Fos proto-oncogene, AP-1 transcription factor subunit)
- Xpc (xeroderma pigmentosum, complementation group C)
- P4ha1 (procollagen-proline, 2-oxoglutarate 4-dioxygenase (proline 4-hydroxylase), alpha 1 polypeptide)
- Tmem59 (transmembrane protein 59)
- C9orf72 (C9orf72, member of C9orf72-SMCR8 complex)
- Myo18a (myosin XVIIIA)
- Mnt (max binding protein)
- Fmo5 (flavin containing monooxygenase 5)
- B4galt1 (UDP-Gal:betaGlcNAc beta 1,4- galactosyltransferase, polypeptide 1)
- Tsc22d1 (TSC22 domain family, member 1)
- Hal (histidine ammonia lyase)
- Hes1 (hes family bHLH transcription factor 1)
- Tbcc (tubulin-specific chaperone C)
- Pak1 (p21 (RAC1) activated kinase 1)
- Zc3h6 (zinc finger CCCH type containing 6)
- Hk2 (hexokinase 2)
- Galnt15 (polypeptide N-acetylgalactosaminyltransferase 15)
- Prmt2 (protein arginine N-methyltransferase 2)
- H3f3b (H3.3 histone B)
- Vamp8 (vesicle-associated membrane protein 8)
- H1f2 (H1.2 linker histone, cluster member)

Targets supported by HITS-CLIP, RNA-Seq, qCLASH (1):
Eef2

Targets supported by HITS-CLIP, qCLASH (5):
- Arl6ip1 (ADP-ribosylation factor-like 6 interacting protein 1)
- Hif1an (hypoxia-inducible factor 1, alpha subunit inhibitor)
- Larp1 (La ribonucleoprotein 1, translational regulator)
- Slc12a6 (solute carrier family 12, member 6)
- Ywhae (tyrosine 3-monooxygenase/tryptophan 5-monooxygenase activation protein, epsilon polypeptide)

Targets supported by RNA-Seq (3560):
Trim68, Plekhg6, Aqp3, Gbp2b, Map1lc3a, Gng11, Tmem67, Rmdn1, Fam229b, Gstk1, Zfp768, Ubald1, Pdzd7, Mfsd2b, Traf1, Engase, Zfp791, Clip2, Castor2, Rpl19, Rps25, Polm, Smim14, Insyn1, Card19,
Hlf, Eri3, Fuom, Marchf2, Slc22a21, Zfp874a, Pilrb1, Catsperd, Il17rc, Paqr7, Usp18, Rpl35rt, C1s2, Lfng, Foxc2, H2-DMa, Fgfr1, Fis1, Brk1, Svbp, Chchd10, Hmg20a, Gins2, Pstpip1, Pik3ip1,
Abi3, Lnx1, Pdgfrl, Cfap96, Sik1, Smim1, Eya2, Nedd9, Plekhn1, Palm, Ttc39a, Shld1, Primpol, Atosa, Doc2g, Hectd3, Tpcn2, Parp10, Gpc1, Neil1, Poll, Efna4, Enpp5, Ifih1, Rerg,
Add2, Accs, Zcchc7, Smim44, Rrp1, Mylip, Csf2, Dact2, Tubb4a, Arfgap3, Imp3, Nme4, Lrrc56, Sema3f, Cbx8, Cnih2, Slc2a8, Shisa4, Hes6, Man2b2, Gipc3, Nos2, Kdm5b, Elmod3, Jdp2,
Psme2, Hdhd3, Zdhhc12, Zfp511, Adprh, Pigh, Rpl36a, Mapk10, 1700020L24Rik, Hexb, Tmem81, Psd4, Nyap1, Sirt7, Zkscan6, Plgrkt, Leprot, Dennd1a, Ckb, Eef2k, Gm50253, Casz1, Lgals9, Fibp, Ltbp3,
Rsrp1, Dyrk3, Fbxl4, Sema4g, Col7a1, Gm14443, Enox1, Ppp1r35, Irf7, A530016L24Rik, Panx2, Aldh6a1, Tspan7, Mtres1, Tnfrsf1b, Hunk, Acvr1b, Hibch, Aig1, Hsd17b8, Dnase1l2, Slc16a2, Slc43a2, Nphs1, Cep95,
Dmp1, Coq8b, Cacng7, Katnal2, Ttll3, C1ra, Efhb, Sdhaf4, Lmf1, Rogdi, Marcks, Vill, Serinc3, Cln3, Mturn, Septin1, Efhd1, Atg4c, Ifit3, Hsd3b7, Uckl1, Rps19, Ppp1r15a, Tmprss4, Ndufa7,
Rgma, Rnase4, Bacc1, Spdya, Tgif2, Pla2g7, Tmem11, Rin2, Eif4ebp1, Irf2bp2, Rab9, Emp2, Cdk20, Rasgrp4, Ncmap, Vmp1, Ogfr, Grik5, 1110038F14Rik, Fam114a1, Slc39a3, Cox14, Acadsb, Sirt2, Cyp39a1,
Rps27rt, Igfbp6, Tmem229b, Laptm4b, Gbp3, Yjefn3, Tceal9, Adprm, Maskbp3, Gm9747, Oxa1l, Igtp, Rnasel, Cebpb, Lime1, Paip2, Fam227a, Lgals7, Tmem198b, Lamb2, Slc3a2, Tcim, Dmtn, Rdm1, Commd3,
Clasrp, Fah, Uba52rt, Clec2d, Pex11a, Fam161b, Nr2f1, F5, Atp13a2, Taf7, Ednra, Zkscan5, AU040320, Thsd4, Rnf31, Prkd2, 2210016L21Rik, Tfap2c, Mbd6, Acot2, Srcin1, Tmem268, Cep44, Tmem191, Adgra2,
Tapbpl, Mapk3, 5730409E04Rik, Ccndbp1, Grap, Ccdc102a, B2m, Tatdn1, Tfpt, Gbp10, Hsd11b1, Bpifb4, Zbp1, Ppp1r26, Gm10277, Mrpl2, Tincr, Ifnlr1, Laptm4a, Cdk5, Pnkd, Arpc1a, Klhl36, Six5, Zfyve1,
Rpl28, Rassf10, Tle6, Slc26a10, Gmfg, Hpx, Nthl1, Pigp, Immp2l, Lilrb4b, Cpt2, Bicdl1, Dner, Hoga1, Ophn1, P4ha2, Pbld2, Zfp513, Azin2, Nek8, Rasl11b, Rassf3, Rgl2, Spcs1, Proc,
Ero1b, Clu, Babam2, Kcnk5, Tk2, Rilpl2, Mppe1, Tppp3, Tpt1, Prkra, Zfr2, Tmem106c, Cdkn1c, Camk2b, Borcs6, Trim21, Myorg, Aimp1, Mknk1, Snn, Tpd52l2, Parp16, Agtrap, 2810408A11Rik, Mrgprf,
Pigr, Matn2, Pard6a, Itpka, Enpp2, Apbb3, Nfil3, Gstm4, Mxd4, Smarca2, Fam193b, Rnf128, Anxa9, Trpt1, Pex16, Cyp1b1, Fgd2, Pbx4, Pwwp2b, Akr1a1, Stab1, Spg21, Rhbdd3, Slc67a1, Ralgds,
Igflr1, Icam5, Abcg4, Mvb12a, Gper1, Reps2, Htatip2, Phpt1, Fbxo44, Il1b, Trip6, Cybc1, Ccdc61, Kctd15, Mnd1, E4f1, Tnip1, Rpl41, Slc6a9, Hexd, Spag6, Slc4a11, Plekhg1, Lrrc39, Capn5,
Sardh, Rasip1, Itgb3bp, Arhgef25, Mgst1, Jund, Gss, Socs3, Rps29, Il1r1, Gm4779, Dctn6, Cetn4, Zfyve19, Leprotl1, Zfp820, Kcnh2, Septin4, Ptpru, Rpl34, Iah1, Xpnpep2, Rasal1, Gemin8, Fbxw5,
Wbp1, Pdcd4, Acsf3, Sirt5, Prr36, Trim12c, Ankrd37, Oas1c, Cyb5r3, Gpr108, Prob1, Dctn2, Dgcr6, Cenpx, Numbl, Psmg4, Tbl1xr1, Dusp28, Chmp2a, Evi5l, Vtcn1, Selp, Zfp874b, Osbpl7, Rab19,
Dbp, 1700088E04Rik, Reep6, Napb, Maf1, Rps18, Gpr85, Nsmce2, Alkbh2, Ltk, Sema6c, Bach2, Ifi47, Acbd4, Dgat1, Tmem60, Tbx2, Hhip, Gcdh, Nmi, Rab25, Vamp1, Leng9, Ly6e, Uox,
Rassf6, Akr7a5, Harbi1, Cep112, Prxl2c, Dnaaf19, Nxph4, Dnai4, Mx2, Septin9, Edil3, Hfe, Sh2d3c, Tmprss6, Eid1, Rpl3, Rbpms2, Sh3gl3, Smyd3, Glrx, Ppm1k, Cldn2, Rnf113a2, Flad1, Polr1h,
Rnf166, Rnf114, Stx8, Sult2b1, Mapk8ip1, Ip6k3, Ehf, P2ry6, Ormdl3, Prr3, Slc44a3, Ciao1, Vamp2, Spata33, Tatdn3, Lgals4, Fbxl8, Cxcr4, Ubxn11, Zfp429, Gadd45a, Tmem150a, Prelid2, Cib2, Cd46,
Plod1, H2-Q7, Akr1c13, Map2k6, Fbh1, Tnfrsf9, Ndrg1, Fndc10, Pgpep1, Cx3cl1, Ctso, Slc25a23, Nmnat2, Homez, Acaa2, Iqcc, Tmem106a, Syt16, Fam221b, Sh3glb2, Btn1a1, Mgp, Id2, Ctns, Nat14,
Gm21988, Hint3, Acsf2, Herpud1, Dusp23, Rps13, Tnnc1, Cdk2ap2, Npnt, Gsap, Noxo1, Mttp, Pnpla2, Ankra2, Psrc1, Cp, Gbp9, Cryzl1, Tbc1d13, Plcd3, Hhat, Ngef, Ttc41, Paox, Ankrd23,
Fbxo31, Rtraf, Anapc13, Tmbim1, Ltf, Nudt13, Zfp184, Cfap410, Ift46, Plvap, Usp11, Plat, Myo7a, Pcolce, Col23a1, Ift43, Ly6a, Klf4, Rps5, Tuba8, Cops9, Crlf2, Oas1b, Tcn2, Tecpr1,
Lrp1, Blvra, Dzip1, Sec31b, Rnf157, Mea1, Mt1, Mras, Tceal1, Vti1b, Proser2, 4931414P19Rik, Rpp25l, Trnp1, Ndufaf3, Cd33, Scara5, Zfp827, Galr2, Pcgf1, Taf13, Tmub1, Crip1, Msln, Nrcam,
D17H6S53E, Itm2b, Plcd1, Ggnbp1, Phf11d, Faim, Bsg, Supt3, Egr2, Nmrk1, Gstm5, Phf1, Syt8, Iqcb1, Mlph, Eml1, Anapc11, Fn1, Aldh3a2, Txndc17, Vps28, Rchy1, Spag4, Rpl6, Tmem167b,
Rbbp9, St3gal5, Cdh23, Tfcp2, Clk1, Angptl6, Ankzf1, Zfp455, Klc3, Ccdc68, Xkrx, Cisd3, Ap4m1, Lyrm7, Scrn2, Tfap2a, Fbxl12, Tmco4, Commd4, Ndufa8, Vipas39, Tmem139, Plekhm1, Notch3, Mpped2,
Fes, D3Ertd751e, R3hcc1, Ubxn6, Calr4, Plaat3, Fam50a, Vmn2r1, Katna1, Bad, Rps3, Apip, Ttc33, Eif3f, Hap1, H2-D1, Acyp1, Cdk10, Atosb, Immp1l, Kcnab3, Gba1, Natd1, Tgm2, Phlda1,
Pts, Rsad1, Cmc1, Nenf, Acox3, Ntng2, Oplah, Tle5, Nop53, Samd14, Slc26a9, Ttll11, Chmp5, Uqcc3, Eml3, Commd1b, Ssbp2, Cxcr3, Cmbl, Shank1, Smpd3, Il17rd, H2ac25, Elf3, Ift22,
Bcs1l, Mxd1, Ino80b, Bola1, Dync2li1, Ndufb5, Hspb2, Tmem256, Lcn2, Trim46, Zfp438, Gkap1, Mindy4, Msh5, Zfp688, Ngdn, Sil1, Zfp395, Traf5, Tspan18, Dnajc30, Traf3ip2, Nipsnap1, Ninj2, Mrrf,
Cidea, Ap1m2, Trpv4, Ccdc166, Nkiras2, Slc2a4, Tmem175, Spa17, Zfp775, Atg2a, Sort1, Dynlt1f, Amy1, Pld3, Polr2e, Brdt, Evpl, Ring1, Smyd4, Zfp524, Gm49405, Metap1d, Plekhg5, Mmp15, Fblim1,
H2-T23, Muc2, Cxcl10, Tnfrsf1a, Slc12a5, Tpd52, Tas1r3, Usp43, Rab40c, Nuggc, Meis1, Prcc, Tjp3, Nab2, Chid1, Hypk, Il10rb, Phkg2, Lyst, Mpg, Gdpd2, Rab3d, Klf9, Cog7, Capn1,
Mrm1, Rita1, Acp2, Plch2, Slc25a20, Inpp5j, Fhl4, Rpl4, Lyrm1, Kmt5c, Zfp786, Cyp46a1, Dapk3, Baiap2, Gm49486, Arl8a, 9930012K11Rik, Gpr137c, Mipol1, Fam151b, Hacd4, Sirt6, Pigv, Faim2, Ccdc90b,
Pkn3, Ift38, Clmb, Gpr135, Kdm4d, Itga2b, Slc2a9, Dbndd2, Foxc1, Sugp1, Hs3st1, Slc16a11, Upp2, Trmt10b, Rell2, 2510009E07Rik, Pex2, Tmc8, Rnf32, Ephb6, Washc1, Tap2, Washc3, Ly6c2, Hdac8,
Zfp661, Ulk3, Cox7a2l, Gps2, Kif21b, Gpi1, Syt17, Trex1, Vsir, Slc15a3, Bbs2, B4galnt1, Pck2, Ppp2r3d, Sfi1, Chrnb2, Ppdpf, Slco2a1, Ndufc1, Arhgef9, Borcs5, Cdkn1a, Hscb, Gabrd, Pcbp3,
Ovca2, Sgk2, Sh2d4a, Eml2, Mus81, Rab3a, Stx1a, Fabp4, Mapk8ip3, Fgf7, Dnajc17, Dhx34, Zfp579, Pnrc1, Rps6ka2, Micos13, Vamp4, Rab4b, Acads, Fam110b, Itpr2, Misp3, Plet1, Pear1, Bloc1s5,
Ift27, Egr3, Phactr1, Cpt1c, Epn3, Trmu, Bsdc1, Hoxa7, Cdpf1, Col6a2, Nos1ap, Col9a3, Bdh2, Tns2, Ccpg1, Bfsp1, Slc39a8, Ttc23, Xdh, Cyren, Exoc7, Mpp2, Aox1, Thsd1, Inafm1,
1110065P20Rik, Ifi44, Gpr153, Togaram2, S100a13, 2200002D01Rik, Shpk, Rhof, Ltbp4, Lpin3, Pgap3, Krtcap2, Coxfa4l3, Rffl, Tmem71, Vps37c, Uqcrh, Atp6v1b1, Bst2, Cnpy2, Sp140, 4930523C07Rik, Tnfsf13, Mocs2, Rxrb,
Prkcsh, Mov10, Rbpms, Pilrb2, Mmp28, Fbxl20, Ccn3, Tbx1, Bri3, Il1rn, Aqp11, Cyb5rl, Dok1, Sh3yl1, Ero1a, Zfp764l1, Zfp810, Stk26, Pgap1, Irx3, Trappc2b, Cyp4f17, Mcrip1, Hhipl1, Irak2,
P2rx7, Dedd2, Vmac, 2010315B03Rik, B9d1, Acat3, Arg2, Ccdc181, Bnip3, Thap4, Ache, Snrnp35, H2az2, Fsd1, Nr3c2, Ager, S100a16, Rbp2, F2rl3, Cxxc4, Acot1, Gpr157, Pcdhgc4, Thra, Rnaset2b,
Pik3r5, Ntpcr, Nagk, Tektip1, Armc7, Pdk1, Zic2, Btf3l4, Wdr83, Rapgefl1, Gpa33, Ubb, Zbtb8a, AI429214, Tgfbr3l, Sulf2, Rps17, Frat2, Mamdc4, Slc25a27, Tmsb4x, Orai3, Bik, Inpp5e, Gpm6b,
Odad4, Csk, Isca2, Tub, Poli, Rpl14, Ddrgk1, Ubc, Kdelr1, Slx1b, Tm6sf2, Fkbp14, Hagh, Lin37, Tceanc, Cavin3, Dus2, Nucb2, Acot13, Ttyh2, Cfap126, Crip2, Rps4x, Fam76a, Lysmd4,
Ikbke, Rabep2, Igsf8, Idnk, Spmip4, Foxj1, H2-Q6, Tbc1d17, Cep97, Tmie, Amz2, Fam114a2, Pabpc1l, Trpv3, Cdnf, 2610528J11Rik, Coro1b, Rusc1, Spsb2, Slfn8, Rad9b, Btrc, Porcn, Hapln4, Hsh2d,
Tm2d3, Ace, Slc25a11, Rarg, Zfp219, Atf3, Rps11, Cmpk2, Acsbg1, Lilrb4a, 3110040N11Rik, Zfp963, Haghl, Whrn, Ift20, Gpr137, B3gnt8, Tgtp2, Hps1, Wnt5b, Ift25, Tmem243, Zcchc24, Tmem9, Rpl30,
Alkbh6, Atp5if1, Syf2, Fkbpl, Cyth4, Chst12, Dcaf11, Aqp9, Casp4, Ccdc28a, Cbr2, Vsig10l, Il11ra1, Wfs1, Fkbp2, Eif3h, Gstp1, Slc9a9, Stoml1, Rnf25, Hrh1, Pnrc2, Ss18l1, Dhx58, Borcs8,
Rhox4a2, Cd82, Plcg2, Coq8a, Gbp5, Mrpl55, Peli3, Ing4, Top6bl, Rpap2, Tmem242, Pof1b, Gtf2ird2, Zfp691, Kctd2, Uqcr10, Gm10643, Plscr3, Auh, Rps20, Kif27, Nr2f6, Gm28035, Fbxo36, Trappc2l,
Edf1, Rpl21, Mtfr1l, Sesn3, Hyi, Prpsap2, Aldh3b1, Tle2, Htra3, 2610008E11Rik, Camk1, Zfp703, Zfp771, Frat1, Tlr2, Vps53, Gsta4, Eef1b2, Lmtk3, Slc22a5, Stxbp2, Akap7, Sfxn4, Slc33a2, Nectin4,
Sspn, Shc4, Kdm4b, Rpl11, 4833420G17Rik, Fam221a, Krt13, Camsap3, Rpl13, Pigbos1, Rsph10b, Lyrm2, Kifc2, Gcnt1, Phf23, Zfp708, Gmppa, Cercam, Zscan2, Itm2c, Lix1l, Tafa3, Rnasek, Epha8, Lrrc26,
Ap1g2, Galns, Dynlt1b, Ddx60, Slc17a9, Arrdc4, Col4a5, Enpp1, Mmaa, Ypel4, Mapk1ip1, Ucn2, Ticam1, Srp14, Chmp1a, Serpinc1, Abcb1a, Gbp2, Cirbp, Mmp19, Cib1, Sugct, Ftl1, Exoc3l, Tigd5,
Churc1, Adck2, Tvp23b, Myl12b, Tgfb3, Dnpep, Lbh, R3hdm4, Agpat4, 1700037C18Rik, Rpl13a, Plekhs1, Acy3, Sned1, Cdc26, Osgep, Rhod, Inpp5k, Pglyrp1, Naxe, Camk2n1, Capsl, Slc60a2b, Limd2, Ovgp1,
Gnptg, Il15, Crispld2, Synpr, Vwa7, Oasl2, Lrrc71, Tmem218, Gnat2, P3h4, Rnf183, Efcab15, Dnase2a, Atp5f1d, Mthfs, Eaf2, Dexi, Piwil4, Rab4a, Cyth2, Asic1, Rrp36, Psme1, Lamtor4, Ifngr2,
Mpst, Smad3, Ptpn6, Rhbdd2, Fam234a, Ciart, Bcat2, Ndufaf7, Pbx2, Cox17, Adam8, Mblac1, Msrb1, Tmbim4, Sash3, Pqbp1, Ldlrap1, Inava, Grep1, Hoxa4, Prss8, Zc2hc1a, Mrpl52, Ankrd55, Rpl17,
Garin5a, Dpm3, Relb, Sdr39u1, Pyroxd2, Lonp2, Tspan8, Lysmd1, Tcf7l2, Zswim7, Pierce2, Fkbp1b, Eci1, Tha1, Mpc2, Mief2, Psmb9, Lef1, Glrp1, Chmp4b, Nr2c1, Irf9, Akr1e1, Adamts10, Parp6,
Cfap68, Nod2, Map1lc3b, Isoc2a, Lypd1, Rwdd3, P2rx6, Dtd2, Asl, Dsg3, Mfge8, Chchd5, Blacat1, Klhdc7a, Junb, Col20a1, Rnf144b, Rpl37a, Antkmt, Scn1b, Supt4a, Gm7694, Irf3, Dhrs7, Ddah2,
Atp9a, Fchsd1, Eno2, Dennd6b, Mdp1, Crocc, Kbtbd3, Smox, Ephx1, Hemk1, Gdpd5, Itpkc, Taf1b, Ppfibp2, Plin3, Plce1, Ebf4, Smarcd3, Fgf11, Banp, Map4k1, Abhd16a, Gpr160, Col16a1, Cbr4,
Ifit1, Cnksr1, Bet1, Plcb3, Cdr2l, Zfp707, Tmem179b, Gpsm3, B3galt4, Serf1, Lhfpl2, Pbxip1, Rack1, Acadm, Ctla2a, Drc3, C1qtnf1, Rab24, Pdzrn3, Mocos, Fau, Trib2, Hpse, Rdh5, Pinx1,
Cers3, Trim14, Mafb, Sdf2, Lama4, Zbtb46, Ccdc162, Mkrn1, Rigi, BC025920, Hao1, B3gnt9, Ddr1, Pmm1, Maged2, Gabbr1, Sigirr, Ifngr1, Parp9, Slc7a7, Dnajc28, Tmem203, Cxcl11, Wdr54, 2310034G01Rik,
Lta, Macrod1, Zhx1, Bcam, Cdin1, Ganc, Shroom1, Tyk2, Pdk2, Cldn23, Fam174a, Zfpl1, Tnfaip2, H2bc4, Tead3, Rps12, Trib3, Ndrg2, Rpl10-ps3, Ccdc28b, Osr2, Arhgap4, Col14a1, Mims2, Dap,
Ccdc12, Pex11b, Ccdc191, Dguok, Castor1, Ephb4, Aipl1, Pkdcc, Espn, Dennd2d, Tmem184a, Usp30, Ksr2, Tmem9b, Tmem220, Tmem98, F13a1, Klhl17, Mast3, Jpt1, Irf5, Atg10, Oaf, Nfatc2, Tnik,
Zfp385a, Kank3, Nfe2l2, Gng7, Def6, Ube2e2, Fbxo6, Krt23, Gpatch11, Hexim2, Commd6, Cox19, Apol7a, Coq10a, Echs1, Glul, Arrb1, Zfp637, Eola1, Nlgn2, Ankmy2, Tradd, Aph1c, Usp20, Atp8b3,
Nupr1, Pigc, Col5a1, Acrbp, Slc28a3, Cldn4, Chchd7, Rpain, H2ac18, Dnajb9, Tbc1d7, Rps28, Ldhb, Cdsn, Ngfr, Bmp1, Fahd2a, Sesn2, Xbp1, Rras, Neu2, Cfap119, Vldlr, Galnt9, Gnal,
1810062G17Rik, Zfp362, Pcmtd1, Wdr25, Pim1, Slc50a1, Zfp784, Itgb7, Rnf113a1, Hnrnph3, Gstm1, Cd81, Rpl7, Hs6st1, Ccdc159, Fam89b, Gimap8, Ptk2b, Kptn, Dph7, Rfng, Ibsp, Ccl20, Catsperz, Stk40,
Rpl39, Tmed4, Sox7, Comt, Ccdc163, Selenon, Hax1, Padi4, Ntaq1, Skap2, Samd9l, Tnfaip8, Mtrfr, Ppm1j, Yipf1, Pi16, Psmb8, Gstt1, Uqcc2, Dnajc12, Mnat1, Abhd1, Entpd4b, Shkbp1, Rab13,
Rps6kb2, Trp53i13, Golph3l, Ogdhl, Ndufa13, Trp53i11, Cep131, Idua, Macroh2a2, Clec11a, Dbn1, Aldh1l2, Atp6v0d1, Zfp747l1, C1s1, Trafd1, Rit1, Bspry, Atp1a1, Arhgef4, Flywch2, N4bp2l1, 1700001O22Rik, Ptk7, Mgst3

microRNA: mmu-miR-28a-3p
